H2AFJ
Homo sapiens, miEAA, miRTarBase mature

microRNAs (3):
- hsa-miR-219b-5p
- hsa-miR-431-5p
- hsa-miR-6834-3p
